# Driver genes in ANSC

Organism: Homo sapiens
Source: IntOGen compendium of mutational cancer drivers

Drivers (14):
- APC (APC regulator of Wnt signaling pathway): loss of function, (10% of 21 samples, HARTWIG_WGS_ANSC_2023)
- BIRC6 (baculoviral IAP repeat containing 6): loss of function, (24% of 21 samples, HARTWIG_WGS_ANSC_2023)
- COL1A1 (collagen type I alpha 1 chain): loss of function, (10% of 21 samples, HARTWIG_WGS_ANSC_2023)
- FAT1 (FAT atypical cadherin 1): loss of function, (14% of 21 samples, HARTWIG_WGS_ANSC_2023)
- FAT4 (FAT atypical cadherin 4): activating, (19% of 21 samples, HARTWIG_WGS_ANSC_2023)
- FBXW7 (F-box and WD repeat domain containing 7): activating, (19% of 21 samples, HARTWIG_WGS_ANSC_2023)
- IKZF1 (IKAROS family zinc finger 1): activating, (10% of 21 samples, HARTWIG_WGS_ANSC_2023)
- KMT2C (lysine methyltransferase 2C): loss of function, (29% of 21 samples, HARTWIG_WGS_ANSC_2023)
- KMT2D (lysine methyltransferase 2D): loss of function, (24% of 21 samples, HARTWIG_WGS_ANSC_2023)
- KRAS (KRas proto-oncogene, GTPase): activating, (14% of 21 samples, HARTWIG_WGS_ANSC_2023)
- PIK3CA (phosphatidylinositol-4,5-bisphosphate 3-kinase catalytic subunit alpha): activating, (19% of 21 samples, HARTWIG_WGS_ANSC_2023)
- PTPRC (protein tyrosine phosphatase receptor type C): loss of function, (14% of 21 samples, HARTWIG_WGS_ANSC_2023)
- STK11 (serine/threonine kinase 11): activating, (10% of 21 samples, HARTWIG_WGS_ANSC_2023)
- TP53 (tumor protein p53): loss of function, (19% of 21 samples, HARTWIG_WGS_ANSC_2023)

Parent terms: is a Cancer driver genes, all tumour types
